Organism: Homo sapiens
Source: Gene Ontology annotations
Aspect: molecular function
Evidence codes: IBA biological aspect of ancestor; IDA direct assay; IEA electronic annotation; TAS traceable author statement

Genes annotated directly (1):
- ACLY: enables, IDA PMID:10653665; IDA PMID:1371749; IDA PMID:19286649; TAS PMID:23932781; 3 more

Complexes and other annotated entities (1):
- ATP citrate synthase complex: enables, IDA PMID:31873304

GO term: ATP citrate synthase activity
Catalysis of the reaction: acetyl-CoA + ADP + H+ + oxaloacetate + phosphate = ATP + citrate + CoA.
Identifier: GO:0003878
Synonyms: ATP-citrate (pro-S)-lyase activity
Parent terms: is a acyltransferase activity, acyl groups converted into alkyl on transfer
